# dendrite membrane

Organism: Homo sapiens
Source: Harmonizome dataset GO Cellular Component Annotations 2023
Set type: cellular component
Association: gene-cellular component associations from curated gene annotations
Measurement: association by literature curation

The portion of the plasma membrane surrounding a dendrite. (Gene Ontology, GO_0032590)

Genes (29):
- GABRG3 (gamma-aminobutyric acid type A receptor subunit gamma3)
- SHISA6 (shisa family member 6)
- GABRG2 (gamma-aminobutyric acid type A receptor subunit gamma2)
- GABRA5 (gamma-aminobutyric acid type A receptor subunit alpha5)
- KCNC4 (potassium voltage-gated channel subfamily C member 4)
- AKAP5 (A-kinase anchoring protein 5)
- GABRE (gamma-aminobutyric acid type A receptor subunit epsilon)
- KCNC2 (potassium voltage-gated channel subfamily C member 2)
- KCNC3 (potassium voltage-gated channel subfamily C member 3)
- ATP2B2 (ATPase plasma membrane Ca2+ transporting 2)
- KCNB1 (potassium voltage-gated channel subfamily B member 1)
- SHISA8 (shisa family member 8)
- DAGLA (diacylglycerol lipase alpha)
- GPER1 (G protein-coupled estrogen receptor 1)
- SHISA7 (shisa family member 7)
- GABRA2 (gamma-aminobutyric acid type A receptor subunit alpha2)
- THY1 (Thy-1 cell surface antigen)
- KCNC1 (potassium voltage-gated channel subfamily C member 1)
- SGCE (sarcoglycan epsilon)
- GABRA1 (gamma-aminobutyric acid type A receptor subunit alpha1)
- GABRA4 (gamma-aminobutyric acid type A receptor subunit alpha4)
- SHISA9 (shisa family member 9)
- GABRA6 (gamma-aminobutyric acid type A receptor subunit alpha6)
- GABRA3 (gamma-aminobutyric acid type A receptor subunit alpha3)
- INSR (insulin receptor)
- FOXM1 (forkhead box M1)
- GABRG1 (gamma-aminobutyric acid type A receptor subunit gamma1)
- GRIA1 (glutamate ionotropic receptor AMPA type subunit 1)
- LAMP5 (lysosome associated membrane protein 5)

Link: http://amigo.geneontology.org/amigo/term/GO:0032590
